Organism: Homo sapiens
Source: Enrichr library DisGeNET
Set type: genes associated with a disease
Resource: https://www.disgenet.org

Genes (70):
NES, HGF, SMARCB1, SUZ12, TOP2A, GRN, FGF2, PAK1, SPRY1, AURKA, EGFR, RUNX1, CD44, MIR339, RET, LBR, NF1, EZH2, AR, MTG1, EVI2B, DHH, BRAF, FN1, SOX9,
IGF1R, PGR, CDC42, CDKN2A, MAP2K7, KRAS, CDKN2B, TSC1, PDGFRA, MIR34A, MIR10B, EPHB2, SPRED1, PRKAR1A, VEGFA, SDHC, SERPINF2, IMMT, GNA12, SNF8, PTPN11, CNTN2, SDHB, MMP13, MDK,
NF2, TGFA, PDGFA, S100A1, KIT, MIR210, NRG1, FOXG1, PTN, STAT3, S100B, EGF, TP53, MEN1, PAX6, NGF, SST, PPARD, G6PD, MAPK1

Gene set: Neurofibromatoses
